SCF ubiquitin ligase complex
Canis lupus familiaris, Gene Ontology annotations

A ubiquitin ligase complex in which a cullin from the Cul1 subfamily and a RING domain protein form the catalytic core; substrate specificity is conferred by a Skp1 adaptor and an F-box protein. SCF complexes are involved in targeting proteins for degradation by the proteasome. The best characterized complexes are those from yeast and mammals (with core subunits named Cdc53/Cul1, Rbx1/Hrt1/Roc1).

Identifier: GO:0019005
Synonyms: CDL1 complex; CRL1 complex; Cul1-RING ubiquitin ligase complex; cullin-RING ligase 1; SCF complex; Skp1/Cul1/F-box protein complex
Parent terms: is a cullin-RING ubiquitin ligase complex
Aspect: cellular component
Evidence codes: IBA biological aspect of ancestor; IEA electronic annotation; ISS sequence or structural similarity

Genes annotated directly (2):
- TRIM21 (tripartite motif containing 21): colocalizes with, IEA
- FBXL15 (F-box and leucine rich repeat protein 15): part of, ISS; IBA; IEA

Genes annotated directly: part of, IBA; IEA (26):
FBXO48, FBXO4, FBXO44, FBXO42, FBXL3, FBXO31, FBXL2, TMEM183A, CUL1, FBXL22, FBXO45, SPSB2, NCCRP1, SPSB3, FBXW4, FBXL4, FBXO32, FBXL17, FBXL7, SPSB4, FBXO15, A0A8I3NCD1, FBXO39, FBXO6, FBXL20,
FBXO2

Genes annotated directly: part of, IBA (8):
CACYBP, FBXL16, CKS1B, FBXL8, FBXL12, DMAC2, FBXL19, CKS2

Genes annotated directly: part of, IEA (24):
FBXL6, FBXO9, FBXL14, FBXO27, FBXO25, FBXL13, CCNF, FBXL18, SPSB1, AMN1, LOC111090648, FBXW5, FBXW7, A0A8I3P1G9, FBXO7, FBXO36, SKP2, USP47, FBXW8, FBXO46, FBXO11, SKP1, FBXL5, FBXO17
